Organism: Caenorhabditis elegans
Source: WormBase anatomy annotations

Genes expressed here (13):
- ooc-5 (Torsin-like protein): WBPaper00044287
- inx-10 (Innexin;Innexin-10): WBPaper00034741
- smoc-1 (Thyroglobulin type-1 domain-containing protein): WBPaper00055882
- inx-6 (Innexin-6): WBPaper00034741 | enriched, WBPaper00065841
- cdh-10 (Cadherin domain-containing protein): WBPaper00005281
- eat-5 (Innexin eat-5): WBPaper00034741
- nas-6 (Metalloendopeptidase;Zinc metalloproteinase nas-6): WBPaper00035910; WBPaper00066305
- lam-3 (Laminin subunit alpha lam-3): WBPaper00006014 | enriched, WBPaper00065841
- ilys-1 (lysozyme): WBPaper00049981
- smf-2 (NRAMP-like transporter smf-2): WBPaper00035485
- cyp-33E2 (CYtochrome P450 family): WBPaper00038127 | enriched, WBPaper00065841
- ilys-3 (Invertebrate-type lysozyme 3): WBPaper00049981
- pax-1 (Paired box protein 1 homolog): WBPaper00044190

Genes expressed here: enriched, WBPaper00065841 (255):
hsp-16.20, uda-1, srr-3, C02B8.12, C51E3.10, cgt-3, taf-7.1, pqn-74, Y9D1A.2, srlf-35, C05C12.4, ZC328.3, cpg-18, pha-4, F54B8.4, W10C8.4, sulp-5, C07E3.3, marg-1, F13D11.3, txt-5, F49C12.6, ttr-26, T19E7.6, nhr-237,
dhs-20, elo-6, lbp-5, Y37D8A.16, hsp-43, linc-109, vamp-8, R02C2.7, ctg-2, C18A11.1, srlf-12, F26E4.7, C55A6.6, F09C6.12, ncam-1, hsp-17, srlf-37, npr-41, M03D4.4, W03F8.6, K11H12.5, gon-2, F55D12.2, valv-1, D1054.8,
aat-1, Y41G9A.5, Y51H7BR.4, nhr-117, idpp-4, agr-1, C01G10.15, sma-5, T05F1.8, F10A3.17, spi-2, let-522, C01G10.17, ugt-24, gtr-1, fipr-2, srlf-3, idpp-1, F16F9.1, acp-7, W10C8.6, C34E11.2, ncx-8, mlp-1, abf-6,
C50B8.5, C09F12.2, F55A4.7, W01A8.8, F54D5.15, F07C3.9, ceh-45, lgx-1, appg-1, C09D4.1, D1086.18, F09C6.3, F09B12.7, osta-1, T07F10.3, C44C10.9, pgp-14, Y46H3A.4, cyp-13A5, lin-3, oig-3, lec-7, cest-35.1, Y41C4A.11, tmd-2,
srlf-36, pnc-1, ZK792.4, Y116A8B.4, cyp-13A2, twk-21, strm-1, nhr-231, F49C12.4, B0228.9, Y87G2A.19, F20B10.3, fmo-2, shn-1, Y49A3A.4, R10D12.7, R07B1.11, cyp-33C5, F56C9.8, lagr-1, F41C3.8, W01D2.6, ttr-28, F31E3.2, kin-9,
madf-5, ttr-33, ttr-29, gpx-3, W06H8.2, adh-1, C01G10.4, F22F4.9, tat-3, F54D1.6, Y73B6A.3, srr-4, ipmk-1, C01G10.5, cdc-50.B, ZK742.4, F47G9.4, ant-1.2, fath-1, ZK836.3, F59B1.10, F53A9.9, C27H5.2, Y45F10D.2, cepr-104.2,
cest-12, bus-19, hpo-26, C05D12.2, dao-6, idpp-10, cpg-22, T21D12.12, tsp-16, D1053.3, sptl-2, faah-1, F20D6.5, idpp-16, abf-5, nhr-7, sdz-8, ZK470.6, W02F12.8, C54E4.4, nhr-202, nhr-28, fbxa-29, nhr-260, ttr-27,
VF13D12L.3, F09C6.11, ttr-21, F23H12.3, crim-1, F18G5.6, lact-6, kin-36, lact-3, C47E8.9, nhr-201, C04A2.15, F53G12.18, nhr-53, tat-2, ztf-2, T09B4.4, T16H12.9, F28H7.2, lim-8, C01B10.3, pqn-94, gspd-1, F49C12.7, tsp-15,
T20B5.2, F43D2.6, F58E6.11, T25G12.11, ergi-1, nhr-10, ttr-23, F38H4.3, Y70C5C.1, pqn-31, C45B11.6, C30G4.4, F31D4.8, otpl-2, F32A5.4, rga-5, nhr-130, F09F9.1, lin-33, ugt-11, avr-15, ZC116.5, C53B7.3, ceh-2, Y73F4A.2,
srlf-19, lido-17, rig-3, K10H10.12, idpp-14, linc-87, pgp-13, T23B3.2, sox-3, F41H10.5, fbxc-55, W02F12.2, C54D10.10, ZK622.4, ceh-34, B0218.5, F56D5.3, C27A2.12, cyp-13A12, C37C3.12, R08F11.4, Y73F4A.3, adss-1, fcmt-1, cdd-1,
sms-5, ZC116.1, C30G12.11, irld-8, gsr-1

Further genes annotated to more specific terms (248):
acs-22, ajm-1, atn-1, B0302.5, best-9, bli-4, C05A9.2, C06B8.7, C10B5.3, C10G8.8, C14B9.2, C30A5.4, C34B2.11, C35A11.2, C36A4.11, C36H8.1, C38H2.3, C44C1.6, C49F8.1, C53C11.5, cdh-5, cdh-8, ceh-53, cest-17, cest-25,
cgr-1, cgt-1, chtb-1, chts-1, cip-2A, cld-9, clec-87, clec-91, col-85, crb-3, crld-1, crp-1, cyp-25A3, cyp-33A1, D1053.4, D2005.6, ddr-2, decr-1.2, dep-1, dhc-1, dhs-25, dnj-27, dsl-7, dve-1, dyci-1,
EEED8.2, egl-26, elo-9, enpl-1, eps-8, ethe-1, exp-2, F01F1.15, F09E10.6, F11E6.8, F14B4.1, F17A9.4, F20A1.4, F22E5.21, F23D12.10, F26F2.8, F28B4.4, F28F5.4, F28F5.6, F28H1.4, F30H5.3, F31E3.12, F35H10.10, F43C11.10, F43G6.16,
F49E10.2, F52E4.5, F52F10.2, F53B3.3, F54C8.7, F54E2.2, F54H12.7, F54H12.8, F55G1.1, F56A8.9, F56D2.3, F57B1.6, F58D5.2, F59B10.3, fat-5, faxc-1, faxc-2, fbxc-38, feh-1, fkh-6, frm-2, gadr-3, gck-1, gcs-1, gei-1,
gldi-7, gln-3, glna-1, glp-1, gly-2, gpa-4, gst-3, H14N18.4, hgap-2, hsp-16.2, hsp-3, hum-2, hyl-1, ifa-1, ifb-1, ife-5, igcm-1, ina-1, K01C8.2, K04G2.12, K06A4.7, K07A1.10, K07A12.8, K10D11.7, K10D3.4,
K11G12.6, kal-1, kin-14, kin-33, lgc-11, lgc-27, lhfp-4, lron-1, lron-8, mxt-1, nas-33, nep-16, nfki-1, nhr-104, nhr-107, nhr-129, nhr-131, nhr-133, nhr-136, nhr-179, nhr-182, nhr-206, nhr-21, nhr-212, nhr-225,
nhr-35, nhr-44, nhr-56, nhr-58, nhr-66, nmgp-1, nspg-5, nssp-25, par-3, pdi-6, peb-1, pes-4, pha-2, phg-1, pitr-3, plpr-1, pqn-73, pqn-89, prkl-1, prmn-1, prx-19, ptr-19, ptrn-1, R02F11.1, R05D7.3,
R09D1.12, R09E10.5, ret-1, rfk-1, sec-16A.1, sec-61.A, sel-15, slc-17.8, smg-6, sph-1, spin-2, srb-16, src-2, srz-83, sssh-1, str-173, sulp-3, sup-37, syx-2, T02E9.5, T03F7.7, T06C12.12, T07C4.3, T10E9.4, T12G3.4,
T16G12.8, T20F5.4, T21D12.7, T24D8.6, T25B2.1, T27F7.12, T28C6.8, tag-272, tag-96, tbx-2, tig-2, tmem-218, tmyb-1, tnc-2, tns-1, trhr-1, ttx-1, txt-12, ugt-57, unc-112, vpat-1, vps-45, W04E12.9, W06F12.2, Y17G9A.4,
Y19D10B.6, Y23B4A.1, Y38H6C.20, Y41D4B.14, Y43E12A.2, Y50E8A.5, Y59C2A.2, Y61A9LA.7, Y65A5A.1, Y65B4A.2, Y66D12A.24, Y67D8C.9, yap-1, zig-4, ZK131.11, ZK262.2, ZK265.7, ZK287.4, ZK512.1, ZK899.2, ZK899.3, zmp-2, ztf-16

Structure: mc2
marginal cell, type 2.
Identifier: WBbt:0003708
Parent terms: is a marginal cell; part of terminal bulb
Child terms with annotated genes: mc2V (300); mc2DR (300); mc2DL (509)
